Organism: Homo sapiens
Source: Harmonizome dataset DisGeNET Gene-Phenotype Associations
Set type: phenotype
Association: gene-phenotype associations curated from genetic association studies
Measurement: genetic association by data aggregation from genome-wide association and other genetic association studies

Genes (42):
- ADSS1 (adenylosuccinate synthase 1)
- CHCHD10 (coiled-coil-helix-coiled-coil-helix domain containing 10)
- COA8 (cytochrome c oxidase assembly factor 8)
- COX10 (cytochrome c oxidase assembly factor heme A:farnesyltransferase COX10)
- COX14 (cytochrome c oxidase assembly factor COX14)
- COX20 (cytochrome c oxidase assembly factor COX20)
- COX6B1 (cytochrome c oxidase subunit 6B1)
- COX8A (cytochrome c oxidase subunit 8A)
- DAP (death associated protein)
- DES (desmin)
- DNM1L (dynamin 1L)
- DYSF (dysferlin)
- FASTK (Fas activated serine/threonine kinase)
- FASTKD2 (FASTK mitochondrial RNA regulator 2)
- FLNC (filamin C)
- HOXA1 (homeobox A1)
- HOXB1 (homeobox B1)
- IRF2BPL (interferon regulatory factor 2 binding protein like)
- MGME1 (mitochondrial genome maintenance exonuclease 1)
- MSTO1 (misato mitochondrial distribution and morphology regulator 1)
- MTM1 (myotubularin 1)
- MYH2 (myosin heavy chain 2)
- MYH7 (myosin heavy chain 7)
- MYL1 (myosin light chain 1)
- MYMK (myomaker, myoblast fusion factor)
- NEB (nebulin)
- OPA1 (OPA1 mitochondrial dynamin like GTPase)
- PET100 (PET100 cytochrome c oxidase chaperone)
- POMC (proopiomelanocortin)
- RNASEH1 (ribonuclease H1)
- RRM2B (ribonucleotide reductase regulatory TP53 inducible subunit M2B)
- RYR1 (ryanodine receptor 1)
- SBF1 (SET binding factor 1)
- SCO1 (synthesis of cytochrome C oxidase 1)
- SELENON (selenoprotein N)
- SLC25A42 (solute carrier family 25 member 42)
- SLC52A2 (solute carrier family 52 member 2)
- STAC3 (SH3 and cysteine rich domain 3)
- SYNE1 (spectrin repeat containing nuclear envelope protein 1)
- TACO1 (translational activator of cytochrome c oxidase I)
- TK2 (thymidine kinase 2)
- TTN (titin)

Gene set: Facial Paresis
Link: https://www.disgenet.org/browser/0/1/0/C0427055
